Organism: Mus musculus
Source: MSigDB 2026.2.Mm, Mammalian Phenotype Ontology

Members (6):
Ank, Atp7a, Bmal1, Cibar1, Enpp1, Ids

Set: MP_CALCIFIED_TENDON
pathologic deposition of calcium salts in the tendons
Exact source: MP:0003198
